# GOBP_RESPONSE_TO_TETRACHLOROMETHANE

Organism: Mus musculus
Source: MSigDB 2026.2.Mm, GO biological process

response to tetrachloromethane

Members (5):
Igf2r Ezh2 Fabp1 Ezh1 Cpt1a

Exact source: GO:1904772
